Organism: Homo sapiens
Source: miEAA, NPInter mature

microRNAs (36):
hsa-miR-103a-2-5p, hsa-miR-1248, hsa-miR-1251-5p, hsa-miR-1306-3p, hsa-miR-146a-3p, hsa-miR-146b-5p, hsa-miR-149-3p, hsa-miR-155-3p, hsa-miR-185-3p, hsa-miR-22-3p, hsa-miR-24-1-5p, hsa-miR-24-2-5p, hsa-miR-29a-5p, hsa-miR-29b-2-5p, hsa-miR-302b-3p, hsa-miR-302d-3p, hsa-miR-3064-3p, hsa-miR-3119, hsa-miR-3127-5p, hsa-miR-3140-3p, hsa-miR-3163, hsa-miR-3188, hsa-miR-376c-3p, hsa-miR-425-5p, hsa-miR-4306,
hsa-miR-4328, hsa-miR-4644, hsa-miR-486-3p, hsa-miR-489-3p, hsa-miR-545-3p, hsa-miR-548c-3p, hsa-miR-548p, hsa-miR-551b-3p, hsa-miR-634, hsa-miR-6504-3p, hsa-miR-7153-5p

microRNA set: IGDCC4
